Transcription factor: ZNF614 (zinc finger protein 614)
Species: Homo sapiens
Database: DoRothEA, low-confidence levels D and E
Confidence scale: A (highest, curated) to E (lowest, predicted from motifs or co-expression)

Confidence E, positive mode of regulation (190):
AASDHPPT, ABHD13, ALG2, AP1S2, API5, APPBP2, ARL14EP, ASNSD1, ATXN7L3B, BAG5, BBLN, BBX, BMI1, BNIP2, BRIX1, C5orf24, CBLL1, CCNT1, CEBPZ, CGGBP1, CHAMP1, CNOT7, COIL, DCAF10, DCP1A,
DDX20, DENND4A, DERL2, DIS3, DNAAF2, DNAJB9, E2F6, ELOA, ERCC4, ESCO1, EXOC8, FBXO28, FBXO5, FEM1B, FERRY3, GNE, GOPC, GOSR1, GPBP1, GZF1, ICE1, IL6ST, KIAA1143, KIAA1586, KLHL15,
KLHL8, KLHL9, KRR1, LATS1, LIN7C, LSM14A, LYSMD3, MED17, METTL14, METTL16, MEX3C, MIA3, MIER1, MIER3, MIS12, MRPL50, MSANTD4, MTF1, MTMR9, MTRR, MYNN, NAA30, NIPBL, NKAPD1, NKRF,
NOAZFP, NOL8, NSMCE3, NUDT21, NUS1, OTUD4, PAPOLA, PAPOLG, PCM1, PCNP, PHF20, PKNOX1, POLR1F, PRNP, PURB, PYGO1, RANBP2, RBAK, RBBP6, RBSN, RCHY1, REV3L, RIF1, RIMOC1, RIOK2,
RLIM, RNF138, RNF139, RNF6, RPL7L1, RPS6KB1, RRN3, SETD7, SETX, SIRT1, SLC9B2, SMARCA5, SMARCE1, SMCHD1, SMIM13, SOCS5, SPART, SPTY2D1, TAF7, TDG, TFAM, TGS1, THAP5, THRAP3, THUMPD1,
TMED5, TMEM170A, TMF1, TMX3, TOGARAM1, TOPORS, TRA2B, TRMT5, TYW3, UBE2J1, UBQLN2, USP1, USP38, UTP23, VEZF1, WDR36, YTHDF1, YTHDF3, ZBTB2, ZBTB33, ZC3H13, ZCCHC3, ZFP1, ZFP37, ZFP82,
ZNF121, ZNF134, ZNF14, ZNF146, ZNF181, ZNF197, ZNF200, ZNF22, ZNF222, ZNF230, ZNF24, ZNF281, ZNF286A, ZNF304, ZNF317, ZNF329, ZNF347, ZNF35, ZNF350, ZNF382, ZNF383, ZNF426, ZNF470, ZNF473, ZNF510,
ZNF518B, ZNF529, ZNF551, ZNF562, ZNF568, ZNF570, ZNF582, ZNF583, ZNF597, ZNF615, ZNF649, ZNF670, ZNF761, ZNF829, ZNF845
